microRNA set: TMEM204
Species: Homo sapiens
Database: miEAA, miRTarBase mature

microRNAs (1):
- hsa-miR-193b-3p
